Gene set: Recurrent Fevers
Species: Homo sapiens
Database: Harmonizome dataset DisGeNET Gene-Phenotype Associations
Link: https://www.disgenet.org/browser/0/1/0/C3714772
Set type: phenotype
Association: gene-phenotype associations curated from genetic association studies
Measurement: genetic association by data aggregation from genome-wide association and other genetic association studies

Genes (47):
ABCD1, ADA2, BCAP31, CRLF1, CRP, CSF3, CYP11B2, CYP21A2, ELANE, ELP1, GALC, GCH1, GRID2, IBA57, IL1A, IL1B, IL1RN, IL2RG, LIFR, LPIN2, MEFV, MVK, NLRC4, NLRP12, NLRP3,
NOD2, NTRK1, ORAI1, PEX6, PMP22, PSMB4, PSMB8, PSMB9, PTS, QDPR, RIPK1, RNF168, SH3KBP1, SLC12A3, SLC29A3, STIM1, STXBP2, TNF, TNFAIP3, TNFRSF1A, XIAP, ZFHX2
